Organism: Homo sapiens
Source: Harmonizome dataset PFOCR Pathway Figure Associations 2024
Set type: pathway
Association: protein-pathway associations extracted from figures in published literature
Measurement: association by literature curation

Genes (20):
ATR, BAX, BRCA1, BRCA2, CDC25A, CDC25C, CDK1, CDK2, FAS, LIG4, MDC1, MDM2, MRE11, PLK1, RAD50, RAD51, RAD51B, RAD51C, RNF168, XRCC4

Gene list: PMC3104011__F2
miRNAs regulate DSB DDR through modulating the core protein components of various pathways (Pathway Figure Optical Character Recognition, )
Study: PMC3104011
Link: https://pfocr.wikipathways.org/figures/PMC3104011__F2.html
